# abnormal palatine bone horizontal plate morphology

Organism: Mus musculus (genes given as human orthologs)
Source: Harmonizome dataset MPO Gene-Phenotype Associations
Set type: phenotype
Association: gene-phenotype associations from phenotyping studies of knockout mice
Measurement: association by various assays depending on phenotype

any structural anomaly of the bony plate of the palatine bone that normally fuses with maxillary shelf to form secondary (hard) palate (Mammalian Phenotype Ontology, MP_0004537)

Genes (25):
ARID5B, CSRNP1, CYP51A1, DLX2, DLX5, EDNRB, EYA1, FGFR2, FGFR3, FOXC2, FOXF2, GLI2, GLI3, IRF6, JAG2, MN1, MSX1, PAX9, PRRX1, RSPO2, SCHIP1, SGPL1, TBX22, TIPARP, WDR19

Link: http://www.informatics.jax.org/searches/Phat.cgi?id=MP:0004537
